Gene set: Coenzyme A (HMDB01423)
Organism: Homo sapiens
Source: Enrichr library HMDB Metabolites
Set type: enzymes and proteins linked to a metabolite
Resource: http://www.hmdb.ca/downloads

Genes (96):
- AACS (acetoacetyl-CoA synthetase)
- AANAT (aralkylamine N-acetyltransferase)
- ACAA2 (acetyl-CoA acyltransferase 2)
- ACAT1 (acetyl-CoA acetyltransferase 1)
- ACAT2 (acetyl-CoA acetyltransferase 2)
- ACLY (ATP citrate lyase)
- ACOT12 (acyl-CoA thioesterase 12)
- ACOT2 (acyl-CoA thioesterase 2)
- ACOT4 (acyl-CoA thioesterase 4)
- ACOT7 (acyl-CoA thioesterase 7)
- ACOT8 (acyl-CoA thioesterase 8)
- ACSL1 (acyl-CoA synthetase long chain family member 1)
- ACSL3 (acyl-CoA synthetase long chain family member 3)
- ACSL4 (acyl-CoA synthetase long chain family member 4)
- ACSL5 (acyl-CoA synthetase long chain family member 5)
- ACSL6 (acyl-CoA synthetase long chain family member 6)
- ACSM1 (acyl-CoA synthetase medium chain family member 1)
- ACSS1 (acyl-CoA synthetase short chain family member 1)
- ACSS2 (acyl-CoA synthetase short chain family member 2)
- AGPAT1 (1-acylglycerol-3-phosphate O-acyltransferase 1)
- AGPAT2 (1-acylglycerol-3-phosphate O-acyltransferase 2)
- AGPAT3 (1-acylglycerol-3-phosphate O-acyltransferase 3)
- AGPAT4 (1-acylglycerol-3-phosphate O-acyltransferase 4)
- ALAS1 (5'-aminolevulinate synthase 1)
- ALAS2 (5'-aminolevulinate synthase 2)
- ALDH6A1 (aldehyde dehydrogenase 6 family member A1)
- AWAT1 (acyl-CoA wax alcohol acyltransferase 1)
- AWAT2 (acyl-CoA wax alcohol acyltransferase 2)
- BAAT (bile acid-CoA:amino acid N-acyltransferase)
- CDY1 (chromodomain Y-linked 1)
- CDY2A (chromodomain Y-linked 2A)
- CHAT (choline O-acetyltransferase)
- CLOCK (clock circadian regulator)
- COASY (Coenzyme A synthase)
- CPT1A (carnitine palmitoyltransferase 1A)
- CPT1B (carnitine palmitoyltransferase 1B)
- CPT2 (carnitine palmitoyltransferase 2)
- CRAT (carnitine O-acetyltransferase)
- CREBBP (CREB binding lysine acetyltransferase)
- CROT (carnitine O-octanoyltransferase)
- CS (citrate synthase)
- DBT (dihydrolipoamide branched chain transacylase E2)
- DGAT1 (diacylglycerol O-acyltransferase 1)
- DGAT2 (diacylglycerol O-acyltransferase 2)
- DKFZP451P0819
- DLAT (dihydrolipoamide S-acetyltransferase)
- DLD (dihydrolipoamide dehydrogenase)
- ELP3 (elongator acetyltransferase complex subunit 3)
- EP300 (EP300 lysine acetyltransferase)
- FASN (fatty acid synthase)
- GCAT (glycine C-acetyltransferase)
- GNPAT (glyceronephosphate O-acyltransferase)
- GNPNAT1 (glucosamine-phosphate N-acetyltransferase 1)
- GPAT4 (glycerol-3-phosphate acyltransferase 4)
- GTF3C4 (general transcription factor IIIC subunit 4)
- HADHB (hydroxyacyl-CoA dehydrogenase trifunctional multienzyme complex subunit beta)
- HAT1 (histone acetyltransferase 1)
- HGSNAT (heparan-alpha-glucosaminide N-acetyltransferase)
- HIBCH (3-hydroxyisobutyryl-CoA hydrolase)
- HMGCR (3-hydroxy-3-methylglutaryl-CoA reductase)
- HMGCS1 (3-hydroxy-3-methylglutaryl-CoA synthase 1)
- HMGCS2 (3-hydroxy-3-methylglutaryl-CoA synthase 2)
- KAT2A (lysine acetyltransferase 2A)
- KAT2B (lysine acetyltransferase 2B)
- KAT5 (lysine acetyltransferase 5)
- KAT6A (lysine acetyltransferase 6A)
- KAT6B (lysine acetyltransferase 6B)
- KAT7 (lysine acetyltransferase 7)
- KAT8 (lysine acetyltransferase 8)
- LCLAT1 (lysocardiolipin acyltransferase 1)
- MCAT (malonyl-CoA-acyl carrier protein transacylase)
- NAGS (N-acetylglutamate synthase)
- NAT1 (N-acetyltransferase 1)
- NAT2 (N-acetyltransferase 2)
- NCOA1 (nuclear receptor coactivator 1)
- NCOA3 (nuclear receptor coactivator 3)
- NMT1 (N-myristoyltransferase 1)
- NMT2 (N-myristoyltransferase 2)
- OGDH (oxoglutarate dehydrogenase)
- OGDHL (oxoglutarate dehydrogenase L)
- OXSM (3-oxoacyl-ACP synthase, mitochondrial)
- PDHA1 (pyruvate dehydrogenase E1 subunit alpha 1)
- PDHA2 (pyruvate dehydrogenase E1 subunit alpha 2)
- PDHB (pyruvate dehydrogenase E1 subunit beta)
- PPT1 (palmitoyl-protein thioesterase 1)
- PPT2 (palmitoyl-protein thioesterase 2)
- SAT1 (spermidine/spermine N1-acetyltransferase 1)
- SAT2 (spermidine/spermine N1-acetyltransferase family member 2)
- SLC27A5 (solute carrier family 27 member 5)
- SOAT1 (sterol O-acyltransferase 1)
- SOAT2 (sterol O-acyltransferase 2)
- SPTLC1 (serine palmitoyltransferase long chain base subunit 1)
- SPTLC2 (serine palmitoyltransferase long chain base subunit 2)
- SUCLA2 (succinate-CoA ligase ADP-forming subunit beta)
- SUCLG1 (succinate-CoA ligase GDP/ADP-forming subunit alpha)
- SUCLG2 (succinate-CoA ligase GDP-forming subunit beta)
